Organism: Homo sapiens
Source: Human Reference Atlas ASCT+B tables
Organ: placenta full term
References: doi:10.1053/plac.2000.0559; doi:10.1038/s41423-018-0008-0; doi:10.1371/journal.pone.0002078

Gene markers (4):
CD209 CD68 ITGAX MRC1

Cell type: uterine macrophage, placenta full term
Located in: endometrial stroma
